Organism: Xenopus tropicalis
Source: Gene Ontology annotations
Aspect: biological process
Evidence codes: IBA biological aspect of ancestor; IEA electronic annotation; ISS sequence or structural similarity

Genes annotated directly (4):
- gphn (gephyrin): acts upstream of or within, IEA
- itgb1bp1 (integrin subunit beta 1 binding protein 1): acts upstream of or within, IEA
- lamtor1 (late endosomal/lysosomal adaptor, MAPK and MTOR activator 1): acts upstream of or within, ISS
- wdr19 (WD repeat domain 19): acts upstream of or within, IEA

Genes annotated directly: involved in, IBA (8):
tm9sf4, tm9sf2, hps6, nmt2, tm9sf3, LOC100489507, nmt1, tm9sf1

Further genes annotated to more specific terms (96):
- ankrd55 (ankyrin repeat domain 55)
- neto1 (neuropilin and tolloid like 1)
- ehd3 (EH domain containing 3)
- lrrc1 (leucine rich repeat containing 1)
- sptbn1 (spectrin, beta, non-erythrocytic 1)
- pacs1 (phosphofurin acidic cluster sorting protein 1)
- nherf2 (NHERF family PDZ scaffold protein 2)
- shisa7 (shisa family member 7)
- fyb1 (FYN binding protein 1)
- wdr72 (WD repeat domain 72)
- blzf1 (basic leucine zipper nuclear factor 1)
- pick1 (protein interacting with PRKCA 1)
- lrrc4 (leucine rich repeat containing 4)
- mrap2 (melanocortin 2 receptor accessory protein 2)
- duoxa1 (dual oxidase maturation factor 1)
- ramp2 (receptor activity modifying protein 2)
- ehd4 (EH domain containing 4)
- ttc7a (tetratricopeptide repeat domain 7A)
- golga7 (golgin A7)
- tnks2 (tankyrase, TRF1-interacting ankyrin-related ADP-ribose polymerase 2)
- zdhhc3 (zinc finger DHHC-type containing 3)
- rilpl2 (Rab interacting lysosomal protein like 2)
- sys1 (Sys1 golgi trafficking protein)
- dlg4 (discs, large homolog 4)
- rilpl1 (Rab interacting lysosomal protein-like 1)
- ramp1 (receptor (G protein-coupled) activity modifying protein 1)
- rab34 (RAB34, member RAS oncogene family)
- efr3a (EFR3 homolog A)
- ttc7b (tetratricopeptide repeat domain 7B)
- neto2 (neuropilin and tolloid like 2)
- stx3 (syntaxin 3)
- LOC100497775 (ankyrin-3)
- arl13b (ARF like GTPase 13B)
- tmem150a (transmembrane protein 150A)
- flot1 (flotillin 1)
- dlg1 (discs, large homolog 1)
- pkp2 (plakophilin 2)
- efr3b (EFR3 homolog B)
- trarg1 (trafficking regulator of GLUT4 (SLC2A4) 1)
- pex3 (peroxisomal biogenesis factor 3)
- arl5b (ARF like GTPase 5B)
- nup155 (nucleoporin 155kDa)
- pex19 (peroxisomal biogenesis factor 19)
- flot2 (flotillin 2)
- phaf1 (phagophore assembly factor 1)
- nherf4 (NHERF family PDZ scaffold protein 4)
- ehd1 (EH domain containing 1)
- ank2 (ankyrin 2, neuronal)
- ank3 (ankyrin 3, node of Ranvier (ankyrin G))
- rab27b (RAB27B, member RAS oncogene family)
- tmem147 (transmembrane protein 147)
- hycc1 (hyccin PI4KA lipid kinase complex subunit 1)
- rab8a (RAB8A, member RAS oncogene family)
- rab23 (RAB23, member RAS oncogene family)
- prepl (prolyl endopeptidase-like)
- tspan33 (tetraspanin 33)
- pals1 (protein associated with LIN7 1, MAGUK p55 family member)
- magi2
- rab11a (RAB11A, member RAS oncogene family)
- arl5a (ARF like GTPase 5A)
- pex26 (peroxisomal biogenesis factor 26)
- zdhhc23 (zinc finger, DHHC-type containing 23)
- tesc (tescalcin)
- lhfpl4 (LHFPL tetraspan subfamily member 4)
- c2cd5 (C2 calcium-dependent domain containing 5)
- nup54 (nucleoporin 54kDa)
- pdzk1 (PDZ domain containing 1)
- agrn (agrin)
- arl13a (ARF like GTPase 13A)
- golph3 (golgi phosphoprotein 3 (coat-protein))
- lrrc7 (leucine rich repeat containing 7)
- nherf1 (NHERF family PDZ scaffold protein 1)
- nhsl1 (NHS like 1)
- asb12.2 (ankyrin repeat and SOCS box containing 12)
- LOC101731703
- arfrp1 (ARF related protein 1)
- LOC100492058 (tetraspanin-33)
- arl5c (ARF like GTPase 5C)
- scrib (scribbled planar cell polarity protein)
- ehd2 (EH domain containing 2)
- dlg2 (discs large homolog 2)
- rab27a (RAB27A, member RAS oncogene family)
- LOC100490322 (flotillin-2)
- fyb2 (FYN binding protein 2)
- zdhhc7 (zinc finger DHHC-type containing 7)
- erbin (apurinic/apyrimidinic endodeoxyribonuclease 1)
- pacs2 (phosphofurin acidic cluster sorting protein 2)
- nsf (N-ethylmaleimide sensitive factor)
- grip1 (glutamate receptor interacting protein 1)
- golph3l (golgi phosphoprotein 3-like)
- pram1 (PML-RARA regulated adaptor molecule 1)
- zfyve27 (zinc finger FYVE domain containing 27)
- ankrd16 (ankyrin repeat domain 16)
- vps35 (VPS35 retromer complex component)
- grip2 (glutamate receptor interacting protein 2)
- hycc2 (hyccin PI4KA lipid kinase complex subunit 2)

GO term: protein localization to membrane
A process in which a protein is transported to, or maintained in, a specific location in a membrane.
Identifier: GO:0072657
Synonyms: protein localisation in membrane; protein localization in membrane
Parent terms: is a intracellular protein localization; is a localization within membrane
Child terms with annotated genes: protein localization to nuclear inner membrane (3); receptor clustering (14); protein import into peroxisome membrane (3); protein localization to plasma membrane (68); postsynaptic density protein 95 clustering (1); neurotransmitter receptor transport to plasma membrane (13); protein localization to Golgi membrane (3); protein localization to ciliary membrane (2); protein localization to postsynaptic membrane (14)
